Liver_Utispan10_75genes
Homo sapiens, GeneSigDB

Table 2 Gene ontology of common up-regulated genes. Only genes in the top-five ranking of each group are shown.

Tissue: Liver
Study organism: Human
Platform: affy_U133Plus2
Source paper: PMID 20096135, Table21

Genes (71):
CCNA1, CNTNAP3, ZIM2, KIT, CPE, KLKB1, TGFBR1, PRSS35, ANGPTL1, COL14A1, PTPRO, RGS5, ADGRF5, SORBS2, EBF1, F2R, CD36, CCND2, JAG1, FPR3, DCLK1, GAP43, NGF, PRKG1, MATN2,
PKNOX2, SERPINB2, PCOLCE2, RIPK4, ENPP2, TTN, ITGA7, SPOCK3, PTHLH, PDE1A, PCDH17, VIPR1, CDH10, UNC5C, PCDHB13, IRX3, HMCN1, RNF128, CCL5, FCRLA, SLIT3, CPA3, SIX2, NME5, ESAM,
NRP2, MYOZ2, G0S2, COL4A6, S100A4, NPY1R, ST6GAL2, AADAC, POSTN, TNFRSF19, ITGBL1, RELN, ADAMTSL1, EREG, PCDHB5, SEMA3D, TNXB, ZEB2, KLF4, ANOS1, GDF5
